Organism: Drosophila melanogaster
Source: TFLink, small- and large-scale evidence

Targets (1675):
14-3-3zeta, 18w, 18w-RA, ab, ABCD, Abd-B, Abl, Abp1, Acbp1, Actbeta, Actn3, Adar, Afg3l2, AGO1, Agpat4, Ahcy, alc, Alg1, Alg3, Alh, Alh-RI, Alhambra, alph, alph-RE, alpha-Man-IIb,
alphaTub84B, alt, Ama, Amph, amx, anne, Anp32a, AnxB11, aop, aos, Apc, apolpp, Appl, Aprt, Aps, apt, apt-RB, aqz, Arfip, Arl4, arm, Arpc1, Art2, Asator, Asph,
ASPP, ast, Atg1, Atg8a, atos, Atox1, Atpalpha, ATPsynbeta, ATPsynC, ATPsynF, Atx-1, Axn, Axs, Axs-RB, B4, bab2, Bacc, Baldspot, ball, bam, baz, bbg, bbg-RC, bbx, bcd,
BcDNA.GH05095, BcDNA.GH08789, BcDNA:LD21794, beat-Ia, beat-Ia-RA, beat-IIIc, bel, Best1, Bet3, bib, bigmax, Bin1, bin3, blot, blot-RB, blot-RC, blw, bmm, bnb, BNIP3, bnl, BobA, BobB, bol, BORCS7,
bowl, Br140, brk, bru-3-RA, bru3, Bruce, Bruce-RA, BTBD9, btsz, Bub1, Buffy, bug, bun, bves, Bx, c11.1, c12.1, c12.2, Ca-Ma2d, cact, cad, Cad74A, Cad87A, Cadps, Caf1-180,
Caf1-180-RB, CAHbeta, CalpA, cana, Cap-G, Capr, caps, cas, caup, Golgin97, Ccdc114, Ccdc85, CCKLR-17D3, CCT2, CCT8, CD98hc, Cdc14, Cdc5, Cdep, Cdk4, CenG1A, Cerk, cg, cg-RF, CG10011,
CG10026, CG10151, CG10151-RD, CG10232, CG1024, CG10283, CG10283-RB, CG10332, CG10465, CG10479, CG10512, CG10512-RA, CG10555, CG10565, CG10581, CG10600, CG10602, CG10663, CG10874, CG10874-RB, CG10973, CG11018, CG11030, CG11049-RE, CG11050,
CG11071-RA, CG11076, CG11122, CG11138-RC, CG11180, CG11180-RA, CG11367, CG11409, CG11444, CG11523, CG11608, CG11608-RA, CG11714, CG11839, CG11839-RA, CG11882, CG11964, CG12010, CG12010-RB, CG12054, CG12081, CG12177, CG12236, CG12299, CG1233,
CG1236, CG12420, CG12581, CG12581-RA, CG12617, CG12617-RA, CG12676-RA, CG12702, CG12730, CG12772-RA, CG12818, CG12848, CG12849, CG12863, CG12863-RA, CG12929, CG12929-RA, CG12929-RB, CG12986, CG13087-RA, CG13101, CG13185, CG13293, CG13326, CG13334,
CG13427, CG13454, CG13484, CG13501, CG13531, CG13676, CG13689, CG13700, CG13707, CG13713, CG13775, CG13775-RA, CG13784, CG13800-RA, CG13886, CG13893, CG13896, CG13897-RA, CG13912, CG13917, CG13921, CG13921-RC, CG13949, CG14036, CG14036-RA,
CG14053, CG14053-RA, CG14135, CG1416, CG14312, CG14414, CG14427, CG14435, CG14446-RA, CG14450, CG14450-RA, CG14645, CG14656-RA, CG14688-RB, CG14762, CG14762-RA, CG14795, CG14860, CG14903, CG1492, CG14929-RA, CG14933, CG14990, CG14990-RA, CG15025,
CG15160, CG15279, CG15386, CG15390, CG15480, CG15482, CG15514, CG15523-RB, CG15528, CG15625, CG15715, CG15814, CG15876, CG1607, CG1648, CG1677, CG16804, CG16813, CG16815, CG16903, CG16936-RA, CG17090-RA, CG17187, CG17219, CG17271,
CG17370-RC, CG17544, CG17625, CG17681, CG17681-RA, CG17689-RA, CG17721, CG17735-RB, CG18011, CG1806, CG18065-RA, CG18132, CG18343, CG18528, CG18659, CG18659-RA, CG18766, CG1998, CG2017, CG2059, CG2100, CG2162, CG2201, CG2246, CG2611,
CG2852, CG2865, CG2921, CG2924, CG2972, CG2993, CG30015, CG30020, CG30051-RC, CG30076, CG30089, CG30105, CG30289, CG30349, CG3038, CG30380, CG30383, CG30484, CG30484-RA, CG3085, CG31038, CG31038-RC, CG31041, CG31041-RA, CG31123,
CG31125, CG31211, CG31279, CG31279-RB, CG31522, CG31522-RD, CG31626, CG31626-RB, CG31637, CG31650, CG31798, CG31809, CG31928, CG31998, CG31998-RA, CG32017, CG32043-RC, CG32061, CG32107, CG32107-RA, CG32115, CG32176, CG32194, CG32280, CG32306-RD,
CG32372-RA, CG3253, CG32579, CG32685-RC, CG32717-RA, CG32782-RC, CG32812, CG32955, CG32982, CG33047, CG33111, CG33155, CG33170, CG33170-RA, CG33232-RA, CG33260-RB, CG33260-RC, CG33298, CG33465, CG33465-RB, CG33555-RA, CG3356, CG3358, CG33632, CG33635,
CG33635-RA, CG33679, CG33679-RA, CG33691-RB, CG33725, CG33770, CG33977-RA, CG33995, CG34001, CG34001-RA, CG34007, CG34033, CG34033-RA, CG3407, CG34132, CG34133, CG34164, CG34203, CG34290, CG34345, CG34346-RD, CG34348, CG34371-RA, CG3548, CG3609,
CG3626, CG3662, CG3698, CG3702, CG3764, CG3847, CG3894, CG4049, CG41099, CG41128, CG4174, CG42238, CG42238-RA, CG42260, CG42260-RA, CG42268, CG42286-RA, CG42325, CG42353, CG42354, CG42371, CG42388-RF, CG42389-RG, CG42486, CG42496,
CG42497, CG42507, CG42535, CG42535-RA, CG42536, CG42536-RA, CG42542, CG42662, CG42663, CG42663-RB, CG42680, CG42748, CG42763, CG42763-RA, CG4278, CG42788, CG42806-RB, CG4293, CG4294, CG43066, CG43131, CG43163, CG43349, CG43367, CG43394,
CG43448, CG4360, CG43658, CG43725, CG43736, CG43844, CG44286, CG44290, CG4440, CG44838, CG45086, CG45263, CG46311, CG46491, CG4678, CG4702, CG4927, CG4970, CG5004, CG5011, CG5056, CG5087, CG5114, CG5139, CG5149,
CG5273, CG5355, CG5445, CG5515, CG5541, CG5674, CG5676, CG5715, CG5822, CG5823, CG5916, CG5989, CG6040, CG6094, CG6244, CG6282, CG6329, CG6398, CG6424, CG6465, CG6470, CG6592, CG6695, CG6788, CG7029,
CG7115, CG7120, CG7139, CG7227, CG7231, CG7271, CG7322, CG7326, CG7509, CG7546, CG7692, CG7707, CG7739, CG7824, CG7879, CG7985, CG8034, CG8064, CG8132, CG8176, CG8249, CG8281, CG8366, CG8500, CG8617,
CG8620, CG8675, CG8773, CG8788, CG8810, CG8861, CG8927, CG8929, CG8950, CG9030, CG9175, CG9216, CG9254, CG9328, CG9406, CG9577, CG9626, CG9674, CG9902, CG9915, CG9917, CG9920, CG9921, CG9988, Chc,
CheB93b, CheB93b-RA, chif, Chmp1, chn, Chsy, ci, CIAPIN1, cib, cindr, ck, CkIalpha, CkIIalpha, CkIIbeta, ckn, Cks30A, Clic, CLIP-190, cmet, cnc, cnn, cno, Coa7, comm, Coq2,
cora, corn, cpo, Cpr, crb, CrebB, Crk, crol, crp, Crtc, CSN6, Csp, csw, ctp, Ctr1B, Ctr9, ctrip, CtsL1, cuff, Cul4, cv-c, CycA, CycB, CycB3, CycC,
CycE, CycG, Cyfip, CYLD, Cyp1, da, DAAM, daed, dan, dbeta3GnT, dco, DCTN3-p24, DCTN5-p25, Def, Dfd, dgrn, Dhc1, Dhc36C, Dhc64C, Dhpr, Diap1, Diap2, Dic1, dikar, Dis3,
Dis3-RA, disco, disco-r, dl, Dlg5, Dlic, Dll, dlp, Dmel\CG30456, dmt, Doc1, Doc3, dod, Dora, Dp, Dp1, Dph2, Dph4, Dpm3, dpn, dpp, dpr16, Dr, Drat, drl,
drongo, drongo-RC, drongo-RE, Drs, Dscam1, Dso1, Dso2, Dsp1, Dtg, dtn, DUBAI, dunk, Dus2, dve, Dyrk2, Dyrk3, Dys, E(spl)m4-BFM, E(spl)m7-HLH, E(spl)m8-HLH, E(spl)malpha-BFM, E2f1, E3, Eaf, Eaf6,
eag, eas, Eb1, Eb1-RA, Eb1-RF, ec, EcR, Ect3, ed, ed-RA, edl, EDTP, eEF1alpha1, eff, Egfr, Eglp1, Eh, eIF1, eIF2alpha, eIF2Balpha, eIF2beta, eIF2D, eIF4G2, EloB, ena,
enok, enok-RA, Erk7, Ero1L, ERp60, esg, Etf-QO, exu, ey, fal, Fam92, fas, fas-RA, Fas1, Fas2, Fas3, fax, Fbxl4, Fbxl7, fd102C, Fem-1, FER, Fer1HCH, Fer1HCH-RB, Fer2LCH,
Fer3, Fib, Fic, Fili, Fili-RC, Fim, Fim-RC, Fim-RD, Fkbp39, Fkbp59, Fmr1, for, frc, Frl, frtz, fs(1)h, fs(1)N, Fsn, ft, Fuca, Fur1, fz, fz2, g, G9a,
galla-1, Galphai, Galphao, Galphaq, Gbs-70E, Gclm, gcm, GCS2alpha, Gdap2, Gdi, Gef26-RC, GEFmeso, gek, Gem3, gh06087, gish, gkt, GlcAT-S, GlcT, glec, GluRIIC, Glut4EF, Gmap, Gnf1, Gnptab,
goe, gol, Gp150, Gp150-RC, Gp93, grh, Grip75, grn, grnd, gs, Gs2, GstE12, GstT4, gt, gudu, gukh, gus, gw, Gyc76C, Hacd2, halo, halo-RB, hang, Haspin, hay,
hbn, hbs, hbs-RB, Hcf, HERC2, Hers, hid, Hip14, Hipk, His1:CG33807, His2Av, His3.3A, His4:CG31611, HisRS, hkb, Hmgcr, HmgD, HmgZ, Hml, Hmu, Hmu-RA, hng3, homer, homer-RB, how,
HP1Lcsd, hppy, Hr39, Hsc70-4, Hsp60A, Hsp70Ba, htk, htl, hts, Hydr1, hyx, ich, ics, if, ifc, Ilk, Ilp4, IM18, imd, inc, Incenp, Ing3, InR, insc, IntS6,
inv, Invadolysin, Inx3, Ip259, Ip6k, Ipk1, Ir48c, Irk3, Iswi, Itgbn, Itpr, jagn, jar, Jarid2, Jasper, jbug, jet, jet-RA, JhI-21, jigr1, jing, jog-RB, Jon65Ai, Jra, jumu,
jvl, Kap3, kay, Kdm2, Kdm3, Kdm5, kek4, kek5, kel, kibra, Kif3C, Klp31E, Klp98A, kmr, knrl, koi, koi-RA, KP78a, KP78b, Kpc1, Kr, kri, ktub, kuk, kuk-RB,
kuz, l(1)G0320, l(1)sc, l(2)05287, l(2)dtl, l(2)gl, l(2)k09022, l(2)not2, l(2)SH0834, l(3)73Ah, l(3)80Fg, l(3)82Fd-RB, l(3)82Fd-RG, l(3)82Fd-RJ, l(3)82Fd-RM, l(3)82Fd-RN, l(3)82Fd-RQ, l(3)neo38, La, Lac, lace, LanB1, LanB2, larp, Larp4B,
lbl, LBR, lectin-22C, lectin-28C, LeuRS-m, lilli, lin-28, link, Liprin-alpha, Lk6, Lnk, lobo, lola, lov, Lrch, ltl, luna, lute, LysB, mad2, Maf1, Magi, mam, mamo, mamo-RC,
Map205, Mat1, mbc, mbc-RA, mbf1, Mbs, Mbs-RA, Mcm7, Mct1, MCU, MED10, MED19, MED26, mEFTs, mei-38, melt, Meltrin, Men-b, MESR3, MESR4, MESR4-RB, mew, mfas, mfas-RG, mfas-RJ,
mfas-RK, mfas-RO, Mfe2, mfrn, MFS16, MFS3, Mgat2, Mgat4a, mGluR, mib1, Mic26-27, mIF2, mio, mira, Mkrn1, mld, mld-RA, mldr, mmy, mnb, mod(mdg4), modSP, Moe, mor, Mov10,
Mpcp2, mri, mRpL1, mRpL13, mRpL22, mRpL4, mRpL40, mRpL47, mRpL53, mRpS16, mrt, msl-2, mt:ATPase6, mt:ATPase8, mt:CoII, mt:CoIII, mt:ND1, mt:ND3, mt:ND4L, mt:ND5, MTA1-like, mtd, MTF-1, mtgo, mthl1,
mthl5, MtnA, Mtpalpha, mtSSB, mud, mus301, Mvd, Myb, Mybbp1A, myo, Myo31DF, MYPT-75D, mys, N, Naa30A, NaPi-III, Naprt, NAT1, Naxe, Nbr, Ncc69, ND-B15, ND-B8, ND-PDSW, Ndf,
nej, Nek2, Nelf-E, nemy, Nepl12, Nepl8, NetA, Neu2, Neu2-RA, neur, Nf-YA, Nhe2, Nhe3, NimC4, Nin, nito, nkd, Nmnat, nmo, noc, nod, nop5, Nost, Not1, Not1-RE,
Notum, Np, Nrg, nrm, Nrt, nrv2, nst, Nt5a, Ntf-2, NTPase, nub, NUCB1, nudC, nuf, nuf-RB, numb, Nup205, Nup50, Nup93-1, Nup98-96, nxf4, oaf, Oatp30B, Oatp30B-RC, Obp99b,
Ocho, Oda, odd, Ogdh, olf413, onecut, Orc4, Orc5, Oseg5, Osi8, Osi8-RA, osp, otk2, out, p, p120ctn, p120ctn-RA, p190, p47, P5cr-2, pAbp, Paip2, Pak, pan, PAN3,
Pask, Pat1, pav, pbl, Pcif1, PCNA, pcs, PDCD-5, Pdcd4, Pde11, pdgy, Pdi, Pdk1, pdm2, Pdrg1, PDZ-GEF, Pef, Pen, Pep, per, Pez, Pez-RA, Pfdn6, pgant10, Pgant4,
Pgant9, Pgk, Pglym78, ph-d, ph-d-RB, PheRS-m, Phf7, PhKgamma, PhKgamma-RA, phtm, phr, Phyhd1, phyl, Pi3K68D, pico, Piezo, Pif1, pigs, Pits, Pka-C3, pkaap, Pkc98E, Pldn, PlexA, plexA-RB,
PlexB, Pli, Plp, PMCA, pnt, pnut, Poc1, PolD1, PolI, Polr2E, Polr2F, Pomp, Pop4, Ppa, Ppcdc, ppk5, Ppt2, PQBP-1-RA, PQBP1, prage, PRAS40, prd, pre-lola-G, pre-mod(mdg4)-AA, pre-mod(mdg4)-N,
pre-mod(mdg4)-O, prod, pros, Prosalpha2, Prosap, Prosbeta6, ps, ps-RK, Psc, ptc, Pten, Ptp99A, Ptr, Ptx1, puc, Pur-alpha, put, put-RA, px, px-RC, pxb, pyd, pyd-RJ, QIL1, Rab21,
Rab21-RC, Rab27, RabGGTa, Rac2, Rad23, Rala, RalGPS, Ran, RanBPM, RapGAP1, ras, Ras64B, RasGAP1, raw, Rbfox1, rdgBbeta, rdx, Reck, RecQ5, RecQ5-RB, Ref1, REG, Reg-2, regucalcin, regucalcin-RD,
REPTOR, RFeSP, Rgl, Rh5, rhea, rhea-RA, rho, Rho1, RhoU, Ric, ric8a, Ripalpha, Rlip, Rm62, RN-tre, Rnp4F, ro, robo-RB, robo1, robo2, Roc2, Rop, RpL11, RpL13A, RpL14,
RpL15, RpL17, RpL18A, RpL22, RpL23, RpL23A, RpL27A, RpL28, RpL29, RpL3, RpL30, RpL31, RpL34b, RpL36, RpL37-1, RpL38, RpL40, RpL7, RpL7-like, RpLP0-like, RpLP1, RpLP2, Rpn10, Rpn13, Rpn2,
Rpn9, rpr, RpS10a, RpS11, RpS12, RpS15, RpS16, RpS17, RpS20, RpS23, RpS27A, RpS28a, RpS28b, RpS29, RpS30, RpS3A, RpS8, Rpt3, Rpt4, Rpt4-RA, Rpt6, Rrp5, rst, RtcB, Rtf1,
RtGEF, Rtnl1, Rtnl1-RD, rtv, Rubicon, rudhira, ry, RyR, S, S6k, S6kII, sala, SamDC, Sap-r, Sap130, Sar1, sbb, Sbds, sc, SC35, SC35-RB, sca, SCaMC, scb, scny,
Scr, scramb1, scrib, scrt, Scsalpha1, Scsalpha2, scyl, SdhAL, SdhC, sdk, sdt, sdt-RB, Sec20, Sec23, Sec8, Secp43, Sema1a, Sema1b, Sema5c, Sep4-RG, Septin4, Serinc, sesB, Set2, Set8,
Setx, Sf3b2, Sf3b3, Sfxn2, Sgf29, sgg, sgl, sgll, Sgt1, shd, shn, shn-RC, shot, shps, Shrm, sick, side-V, Sik3, sim, simj, Sin3A, Sirt2, Sirup, sisA, Six4,
Six4-RB, siz, skd, SKIP, skl, SkpB, skpB-RA, sktl, Slbp, Slh, sli, Slip1, Slu7, SmD3, SmE, smg, Smg5, Smurf, Smyd4-4, sna, SNCF, SNF4Agamma, sno, Snoo, Snoo-RD,
Snp, snRNP-U1-70K, snRNP-U1-C, SNRPG, Snx27, Snx3, sob, Socs16D, Socs16D-RA, Socs36E, sog, solo, sowah, Sox102F, SoxN, SP1173, sp3, Spec2, spen, spg, spi, spir, Spn28Db, spo, SPoCk,
SPoCk-RC, SppL, Spps, spri, sprt, Spt20, Spt7, sqh, sqz, sra, SREBP, Srg3, Srp14, Srp14-RB, Sry-delta, ssh, sta, stc, step, Sting, stl, Stt3B, stx, Su(dx), su(w[a]),
Su(z)2, Sulf1, Sumo, Sur-8, sv, Svil, SWIP, Sxl, Syngr, Syx16, Syx17, T48, Taf1, TAF1B, Taf4, Tailor, tal-1A, tal-2A, tal-3A, tal-AA, Tango11, tant, tara, Tctp, Tdg,
Tdrd3, tefu, Teh1, tei, Ten-a, Ten-m, TER94, term, Tet, TfIIEalpha, TfIIFalpha, TfIIS, Tgi, THADA, Thd1-RA, Thor, ths, ths-RA, Tim10, Tim17b1, tinc, Tip60, Tis11, Tk, tko,
tkv, tkv-RA, tkv-RC, tld, Tlk, tlk-RC, Tm1, Tmem18, Tmep, Tmf, Tmhs, tmod, tmod-RA, tmod-RC, TMS1-RA, tna, tna-RB, toc, toc-RF, Toll-6, Toll-7, Tom, Top2, toy, Tpst,
trbd, trbl, Treh, Trl, trn, trn-RA, Trp1, Trp1-RB, trsn, Trx2, Tsen34, Tsp26A, Tsp42Ed, Tsp42Ee, Tsp47F, Tsp96F, Ttc7, ttk, tud, tun, tup, tutl, twi, twit, twr,
tyf, tzn, Uba1, Uba5, ubl, Ubx, Uch-L5, Uck, udd, Ufd1, Ugt302C1, Ugt316A1, uif, Ulp1, Unc-115a, unc-5, Unc-76, UQCR-C1, UQCR-C2, UQCR-Q, ush, Usp10, Usp2, Usp39, uzip,
Vamp7, vari, vari-RB, vas, VepD, vex, vfl-RB, Vha16-1, Vha16-5, Vha55, VhaAC39-1, VhaAC45, VhaSFD, vig, Vps13B, Vps13D, Vps33B, Vsx1, Vsx2, vtd, vtd-RA, vvl, wake, wap, waw,
wb, wb-RB, Wdr62, wech, wg, wge, wgn, wntD, wun, wun2, xmas, yin, yrt, Ythdc1, ZAP3, zen, zen2, zfh1, zfh2, zip, Zip99C, Ziz, zld, ZnT77C, Zyx

Transcription factor: dl (dorsal)
